# long-chain-enoyl-CoA hydratase activity (GO:0016508)

Organism: Mus musculus
Source: miEAA, GO Annotations indirect mature

microRNAs (1):
mmu-miR-324-3p
